neuromyelitis optica
Homo sapiens, Alliance of Genome Resources disease annotations

A central nervous system disease characterized by inflammation of the optic nerve (optic neuritis) and inflammation of the spinal cord (myelitis).

Identifier: DOID:8869
Synonyms: Devic's disease; Devic's neuromyelitis optica; Devic's syndrome; Devic disease; Devic neuromyelitis optica; Devic neuromyelitis opticas
Parent terms: is a autoimmune disease of peripheral nervous system; is a transverse myelitis; is a optic neuritis
Evidence codes: IAGP association of genotype and phenotype; IDA direct assay; IEA electronic annotation; IEP expression pattern

Associated genes (15):
- AQP4 (aquaporin 4): implicated, IDA PMID:23890015; IAGP PMID:23116879; IDA PMID:20047900; 4 more
- CD59 (CD59 molecule (CD59 blood group)): implicated via orthology, IEA based on Cd59b (Rno)
- CHI3L1 (chitinase 3 like 1): marker, IEP PMID:21159721
- CHIA (chitinase acidic): marker, IEP PMID:21159721
- CHIT1 (chitinase 1): marker, IEP PMID:21159721
- HLA-DQB1 (major histocompatibility complex, class II, DQ beta 1): implicated, IAGP PMID:21908482; IAGP PMID:27049564
- HLA-DRB1 (major histocompatibility complex, class II, DR beta 1): implicated, IAGP PMID:27049564; IAGP PMID:21748712
- IL21 (interleukin 21): marker, IEP PMID:23041403
- IL32 (interleukin 32): marker, IEP PMID:23180362
- IL6 (interleukin 6): marker, IEP PMID:20128675
- MMP9 (matrix metallopeptidase 9): marker, IEP PMID:21621856
- MOG (myelin oligodendrocyte glycoprotein): implicated, IDA PMID:24425068
- NEFH (neurofilament heavy chain): marker, IEP PMID:23316360
- NEFL (neurofilament light chain): marker, IEP PMID:33317883
- S100B (S100 calcium binding protein B): marker, IEP PMID:21371524
